GO term: CD40 receptor binding
Species: Macaca mulatta
Database: Gene Ontology annotations
Description: Binding to CD40, a receptor found on the surface of all B-lymphocytes.
Identifier: GO:0005174
Parent terms: is a tumor necrosis factor receptor superfamily binding
Aspect: molecular function
Evidence codes: IEA electronic annotation; ISS sequence or structural similarity

Genes annotated directly (2):
- TRAF2 (TNF receptor associated factor 2): enables, IEA
- CD40LG (CD40 ligand): enables, IEA; ISS
